Organism: Homo sapiens
Source: Probes & Drugs

Targets (12):
- DRD3 (dopamine receptor D3): cellular pActivity 5.7
- CCR2 (C-C motif chemokine receptor 2): cellular pActivity 5.58
- LMNA (lamin A/C): biochemical pActivity 5.22
- DRD1 (dopamine receptor D1): cellular pActivity 5.51
- PMP22 (peripheral myelin protein 22): biochemical pActivity 5.07
- NPSR1 (neuropeptide S receptor 1): biochemical pActivity 4.7
- BLM (BLM RecQ like helicase): biochemical pActivity 8.25
- GMNN (geminin DNA replication inhibitor): biochemical pActivity 5.95
- ALDH1A1 (aldehyde dehydrogenase 1 family member A1): biochemical pActivity 6.95
- MAPT (microtubule associated protein tau): biochemical pActivity 5.45
- HPGD (15-hydroxyprostaglandin dehydrogenase): biochemical pActivity 5.0
- REP: biochemical pActivity 6.08

Compound: BAY 11-7085
